MP_DECREASED_CIRCULATING_ADIPONECTIN_LEVEL
Mus musculus, MSigDB 2026.2.Mm, Mammalian Phenotype Ontology

less than the normal concentration in the blood of a protein hormone that regulates glucose homeostasis and metabolism of lipids; it is normally produced by adipose tissue

Exact source: MP:0030968

Members (28):
- Abhd15 (abhydrolase domain containing 15)
- Actb (actin, beta)
- Adipoq (adiponectin, C1Q and collagen domain containing)
- Adipor1 (adiponectin receptor 1)
- Alkbh7 (alkB homolog 7)
- Atm (ataxia telangiectasia mutated)
- Bcat2 (branched chain aminotransferase 2, mitochondrial)
- Bscl2 (BSCL2 lipid droplet biogenesis associated, seipin)
- Cav1 (caveolin 1, caveolae protein)
- Cd36 (CD36 molecule)
- Ces1d (carboxylesterase 1D)
- Lcn2 (lipocalin 2)
- Lepr (leptin receptor)
- Lipe (lipase E, hormone sensitive type)
- Lnpep (leucyl/cystinyl aminopeptidase)
- Mark2 (MAP/microtubule affinity regulating kinase 2)
- Mc4r (melanocortin 4 receptor)
- Mfn2 (mitofusin 2)
- Nucks1 (nuclear casein kinase and cyclin-dependent kinase substrate 1)
- Plaat3 (phospholipase A and acyltransferase 3)
- Plscr3 (phospholipid scramblase 3)
- Pnpla7 (patatin-like phospholipase domain containing 7)
- Ppa1 (pyrophosphatase (inorganic) 1)
- Pparg (peroxisome proliferator activated receptor gamma)
- Prdx3 (peroxiredoxin 3)
- Prxl2a (peroxiredoxin like 2A)
- Ptpn11 (protein tyrosine phosphatase, non-receptor type 11)
- Sik2 (salt inducible kinase 2)
